Organism: Homo sapiens
Source: Probes & Drugs

Targets (5):
- FFP: biochemical pActivity 4.2
- KMT2A (lysine methyltransferase 2A): biochemical pActivity 4.5
- MEN1 (menin 1): biochemical pActivity 4.5
- THRA (thyroid hormone receptor alpha): covalent; biochemical pActivity 4.44
- THRB (thyroid hormone receptor beta): inhibitor; covalent; biochemical pActivity 5.28; cellular pActivity 5.28

Compound: PD004761
